positive regulation of acetylcholine secretion, neurotransmission
Mus musculus, Gene Ontology annotations

Any process that activates or increases the frequency, rate or extent of the regulated release of acetylcholine.

Identifier: GO:0014057
Synonyms: up regulation of acetylcholine secretion; up-regulation of acetylcholine secretion; upregulation of acetylcholine secretion
Parent terms: is a positive regulation of neurotransmitter secretion; is a regulation of acetylcholine secretion, neurotransmission; is a positive regulation of synaptic transmission, cholinergic; is a positive regulation of amine transport
Regulates: positively regulates acetylcholine secretion, neurotransmission
Aspect: biological process
Evidence codes: IEA electronic annotation; IMP mutant phenotype; ISO sequence orthology

Genes annotated directly (4):
- Htr2c (5-hydroxytryptamine (serotonin) receptor 2C): involved in, ISO
- Tacr2 (tachykinin receptor 2): involved in, ISO; IEA
- Adora2a (adenosine A2a receptor): involved in, ISO; IEA
- Slc18a3 (solute carrier family 18 (vesicular monoamine), member 3): involved in, IMP PMID:19635813
